phosphomannomutase activity
Danio rerio, ZFIN single-gene phenotypes, by affected structure or process

Catalysis of the reaction: alpha-D-mannose 1-phosphate = D-mannose 6-phosphate.

Identifier: GO:0004615
Parent terms: is a intramolecular phosphotransferase activity
Aspect: molecular function

Genes whose perturbation gives this phenotype (1):
- pmm2 (phosphomannomutase 2): (decreased process quality) pmm2<sa10150/sa10150> ZDB-PUB-211117-6
